ATP transmembrane transporter activity
Canis lupus familiaris, Gene Ontology annotations

Enables the transfer of ATP, adenosine triphosphate, from one side of a membrane to the other.

Identifier: GO:0005347
Parent terms: is a adenine nucleotide transmembrane transporter activity; is a purine ribonucleotide transmembrane transporter activity
Child terms with annotated genes: ATP:ADP antiporter activity (6); ATP:phosphate antiporter activity (2)
Aspect: molecular function
Evidence codes: IBA biological aspect of ancestor; IEA electronic annotation

Genes annotated directly (1):
- SLC25A17 (solute carrier family 25 member 17): enables, IBA; IEA

Genes annotated directly: enables, IEA (4):
SLC25A42, SLC17A9, PANX1, SLC25A41

Further genes annotated to more specific terms (7):
A0A8I3Q5C3, SLC25A23, SLC25A31, SLC25A4, SLC25A5, SLC25A6, SLC35B1
